Organism: Homo sapiens
Source: Harmonizome dataset HMDB Metabolites of Enzymes
Set type: metabolite
Association: protein-metabolite associations by manual literature curation
Measurement: association by literature curation

Genes (34):
APOA1, APOA4, APOA5, APOB, APOC3, APOE, CD36, CEL, CES1, CETP, CPT1A, CPT1B, CPT2, DGAT1, DGAT2, LIPA, LIPC, LIPE, LIPF, LIPG, LPL, MGLL, MOGAT1, MOGAT2, MOGAT3,
MTTP, P4HB, PLB1, PNLIP, PNLIPRP1, PNLIPRP2, PNPLA3, PNPLA4, SLC27A1

Set: TG(18:2(9Z,12Z)/18:3(6Z,9Z,12Z)/20:4(8Z,11Z,14Z,17Z))
Link: http://www.hmdb.ca/metabolites/HMDB52646
